Gene set: cleavage body
Species: Homo sapiens
Database: Harmonizome dataset COMPARTMENTS Text-mining Protein Localization Evidence Scores
Description: A nuclear body that contains proteins involved in pre-mRNA 3'-end cleavage and polyadenylation, such as DDX1, CSTF2 and CPSFs, as well as the transcription factors TFIIE and TFIIF. Cleavage bodies are localized adjacent to Cajal bodies and are involved in mRNA3'-end processing. (Gene Ontology, GO_0071920)
Set type: cellular component
Association: protein-cellular component associations from automated text-mining of biomedical literature
Measurement: association by text-mining

Genes (11):
- CPSF2 (cleavage and polyadenylation specific factor 2)
- CSTF2 (cleavage stimulation factor subunit 2)
- DDX1 (DEAD-box helicase 1)
- CPSF3 (cleavage and polyadenylation specific factor 3)
- CPSF1 (cleavage and polyadenylation specific factor 1)
- NSMF (NMDA receptor synaptonuclear signaling and neuronal migration factor)
- SLBP (stem-loop histone mRNA binding protein)
- DDX47 (DEAD-box helicase 47)
- DAXX (death domain associated protein)
- PML (PML nuclear body scaffold)
- CBS (cystathionine beta-synthase)
